# barr

Organism: Homo sapiens
Source: Harmonizome dataset GeneRIF Biological Term Annotations
Set type: biological term
Association: gene-biological term associations from literature-supported statements describing functions of genes
Measurement: association by literature curation

Genes (24):
- TLR9 (toll like receptor 9)
- PTGS2 (prostaglandin-endoperoxide synthase 2)
- CR2 (complement C3d receptor 2)
- BCL2A1 (BCL2 related protein A1)
- TRAF3 (TNF receptor associated factor 3)
- SHH (sonic hedgehog signaling molecule)
- FHIT (fragile histidine triad diadenosine triphosphatase)
- FOXP3 (forkhead box P3)
- TP53 (tumor protein p53)
- CORO1A (coronin 1A)
- ALOX5 (arachidonate 5-lipoxygenase)
- MDM2 (MDM2 proto-oncogene)
- BCL2 (BCL2 apoptosis regulator)
- KLRG1 (killer cell lectin like receptor G1)
- SH2D1A (SH2 domain containing 1A)
- MMP9 (matrix metallopeptidase 9)
- PDCD6IP (programmed cell death 6 interacting protein)
- JUN (Jun proto-oncogene, AP-1 transcription factor subunit)
- BPIFA1 (BPI fold containing family A member 1)
- PDCD1 (programmed cell death 1)
- NFKB1 (nuclear factor kappa B subunit 1)
- CDKN2A (cyclin dependent kinase inhibitor 2A)
- MYC (MYC proto-oncogene, bHLH transcription factor)
- CD40 (CD40 molecule)
